Streptococcus agalactiae A909: curated Gene Ontology annotations
Source: UniProt-GOA
Evidence codes: IDA direct assay; ISS sequence or structural similarity

glycerol metabolic process (biological process, GO:0006071)
- glpK (Glycerol kinase): involved in, ISS

adenylosuccinate synthase activity (molecular function, GO:0004019)
- purA (Adenylosuccinate synthetase): enables, IDA PMID:15882424

glycerol kinase activity (molecular function, GO:0004370)
- glpK: enables, ISS
